Organism: Homo sapiens
Source: Human Phenotype Ontology gene annotations

Genes in whose patients this phenotype was looked for and not seen (1):
- IKZF2 (IKAROS family zinc finger 2): immunodysregulation with variable immunodeficiency and autoimmunity (OMIM:621233, 0/2)

Further genes annotated to more specific terms (3):
- IL27RA (interleukin 27 receptor subunit alpha)
- IRF1 (interferon regulatory factor 1)
- TCF3 (transcription factor 3)

Phenotype: Abnormal effector memory CD8+ T cell proportion
An abnormal proportion of effector memory CD8-positive, alpha-beta memory T cells compared to the total number of T cells in the blood. These cells have the phenotype of CCR7-negative, CD127-positive, CD45RA-negative, CD45RO-positive, and CD25-negative.
Identifier: HP:0410383
Synonyms: Abnormal proportion of effector memory CD8-positive T cells
Parent terms: is a Abnormal memory CD8+ T cell proportion
Child terms with annotated genes: Decreased effector memory CD8+ T cell proportion (1); Increased effector memory CD8+ T cell proportion (2)
